Organism: Homo sapiens
Source: ChEA3 tissue library, ovary
Content: genes co-expressed with the factor in samples of this tissue

Co-expressed genes (300):
ABAT, SLC22A1, KLF15, F7, GDF7, TMPRSS6, SERTM2, ANGPTL6, PROZ, SORD, TMEM82, MST1P2, CYP2D6, ADH1C, PGLYRP2, CD5L, ZNF123P, HGFAC, DBH, NR1I2, HAAO, SIK2, PPARA, AC254995.1, GDF2,
ADH1B, C1QTNF1, ADH1A, LDHD, PER1, SARDH, ASGR1, VTN, TTR, AC208162.1, AC225828.1, AC254847.1, GPLD1, AC236040.1, IGFALS, CREB3L3, HPR, BHMT, ARG1, SLC27A5, HPX, MOGAT2, HSD17B6, ALDH1L1, INHBC,
PRODH2, TFR2, FTCD, CYP2A6, RP1-209B9.2, ACOX2, MAOA, ASGR2, GLYCTK, CLEC4G, CYP27A1, PROC, TAT, RBP4, RBP5, HPD, PKLR, ITIH1, UGT1A4, FCN2, ITIH4, APOC3, AGXT, APOF, APOA5,
MAT1A, SLC22A7, AMBP, SLCO2B1, RP11-446H18.1, CYB5A, ALDH4A1, RP4-800M22.2, CYP8B1, MTTP, APOA2, NPC1L1, SERPINA6, SERPINA4, ALDOB, GCGR, SERPINF2, F2, PCSK6, TPSG1, ADH4, LPIN2, CDO1, EPHX2, RDH16,
AGT, RASAL3, A1BG, CPN1, LECT2, APOE, ASPDH, CLUHP4, RPS6KB2, SERPINA11, KHK, OIT3, GPT, OTC, TCAF1P1, SLC38A3, AHSG, F10, SLC10A1, C1R, COLEC11, AC139712.2, PRR21, DENND1C, BAAT,
C8G, C3P1, WNT16, INS-IGF2, CFHR2, CDHR5, RP11-342M3.2, CYP4F2, TTC38, DNASE1L3, LRRC8A, CHRNA4, KNG1, STBD1, MPPED1, ADH6, AL137860.1, SLC2A2, UGT2B4, OR51A10P, AOC3, TF, UPB1, SLC6A1, SERPINA1,
GC, REEP6, AZGP1P1, ASPG, SERPINA7, CYP2C8, SULT2A1, PON1, F11, SERPINA10, ITGA9, MTND4P20, HYAL1, CD302, SULT1A2, C8B, ZEB2, APOA1, S1PR3, APOH, KIF13B, ARL2BPP7, PLA2G12B, CYP2C9, SUN2,
TBC1D9B, ACSL1, RP11-434C1.4, GATA4, MBL2, CYP3A4, UGT1A1, SLC25A47, RABGGTA, SLC38A4, TMEM229B, SCARB1, GHR, ACSM5, LRRC56, SHC2, PON3, HAMP, TRAV3, CYP4A11, RP11-331F4.1, FAM163B, ARSL, SLCO1B1, SLC30A10,
CTC-459F4.7, SERPINC1, FGG, OR2R1P, HSPG2, PAH, TMEM176A, AKR1D1, PRG4, TRABD2B, ACADS, RP11-445P17.6, DPYD, APOB, ZC3H7B, RP11-1006G14.3, HRG, OR4A12P, SLC13A5, ALAD, STARD10, NR1I3, CYP2E1, AADAC, C4BPA,
FAM53B, CYP3A7, NPR2, CEACAM21, FKBP5, AKR7A3, NFIC, FLRT2, RP11-72K17.1, PCK1, GCKR, ABCC6, RASD1, APOC1, AC255093.1, SLC25A20, C8A, FGA, SERPINA3, HAO1, CCND2P1, DBNL, UROC1, AGMAT, OR13K1P,
NR5A2, OR5AN2P, ANKRD23, ITIH3, GLS2, CETP, LRRC3, RP11-1267H10.3, G6PC1, F9, SLC47A1, RP11-345K9.3, TMEM176B, HSD11B1, TM4SF5, RP11-622A1.1, BHMT2, RAB11FIP3, SLC28A1, MLXIPL, CPB2, AZGP1, TMEM150C, GLYAT, KLKB1,
ANGPTL3, CROCCP2, CSDC2, ENPP7, SORBS2, HJV, ALDH3A2, SLC23A2, FOXO1, KCTD13, LRP5L, TSPAN14, RXRA, PPP6R2, PSAT1P2, DSCAM, HLF, VSNL1, GPC6, ALDH2, GREB1, ACSM2B, ABCB8, APCS, ZNF384

Transcription factor: ZBTB16 (zinc finger and BTB domain containing 16)
